Organism: Canis lupus familiaris
Source: Gene Ontology annotations
Aspect: biological process
Evidence codes: IBA biological aspect of ancestor; IEA electronic annotation

Genes annotated directly (2):
- ARHGAP1 (Rho GTPase activating protein 1): involved in, IBA; IEA
- ARHGAP8 (Rho GTPase activating protein 8): involved in, IBA; IEA

GO term: negative regulation of endocytic recycling
Any process that stops, prevents or reduces the frequency, rate or extent of endocytic recycling.
Identifier: GO:2001136
Parent terms: is a negative regulation of intracellular transport; is a regulation of endocytic recycling
Regulates: negatively regulates endocytic recycling
